Organism: Schizosaccharomyces pombe
Source: PomBase single-locus phenotype annotations

Genes whose perturbation gives this phenotype (1):
- ppc89 (protein Ppc89): ppc89-DUB (fusion_or_chimera, Not assayed or wild type, Western blot assay) PMID:29975113

Further genes annotated to more specific terms (77):
sbp1 ndc80 sec9 cdc31 cut23 swi6 dsk2 cut7 nda2 cut20 csi1 ima1 dam1 mzt1 mph1 cut2 dlc1 ubc11 gtb1 nuc2 klp5 scn1 dis3 ubc4 cds1
dis2 cut8 cid12 pcp1 cdc18 hhp2 cdc2 cut9 eso1 klp8 fin1 cbf11 atb2 alp7 scn2 cdc17 nda3 wee1 dhc1 dhp1 cut3 nuf2 suc1 sds22 oca2
pim1 reb1 dfp1 dnt1 mes1 klp9 mal3 rpt2 pol1 hcn1 clp1 asp1 hus5 alp4 psc3 clr6 klp6 mad2 mts4 dis1 rpn12 cdc13 byr4 mcm2 cut4
mis4 plo1

Phenotype: abnormal mitotic M phase progression
A cellular process phenotype in which progression through M phase of the mitotic cell cycle is abnormal.
Identifier: FYPO:0000607
Synonyms: abnormal M phase progression during mitotic cell cycle; abnormal mitotic cell cycle progression in M; abnormal mitotic M phase progression during vegetative growth
Parent terms: is a abnormal cellular process during vegetative growth; is a abnormal mitotic cell cycle phase
Child terms with annotated genes: increased duration of mitotic M phase (16); abnormal cell cycle arrest in mitotic M phase (53); abnormal mitotic anaphase progression (19); decreased duration of mitotic M phase (1)
